Gene set: MPT_INCREASED_THYROID_TUMOR_INCIDENCE
Species: Mus musculus
Database: MSigDB 2026.2.Mm, tumour phenotype ontology
Description: greater than the expected number of neoplams in the thyroid occurring in a specific population in a given time period
Exact source: MP:0010316

Members (10):
Nbn, Rb1, Sptbn1, Prkar1a, Ret, Ccdc80, Prlr, Men1, Thrb, Pten
